# mild pre-eclampsia

Organism: Homo sapiens
Source: Rat Genome Database disease ontology annotations
Evidence codes: IEP expression pattern

A pre-eclampsia characterized by the presence of hypertension without evidence of end-organ damage, in a woman who was normotensive before 20 weeks' gestation.

Genes annotated directly (1):
- GPX3 (glutathione peroxidase 3): IEP PMID:8476834

Identifier: DOID:10590
Parent terms: is a pre-eclampsia
